Organism: Homo sapiens
Source: Enrichr library DepMap WG CRISPR Screens Broad CellLines 2019
Set type: genes whose CRISPR knockout reduces the fitness of a cancer cell line
Resource: https://depmap.org/

Genes (450):
TADA2B, TOMM70, CS, VPS4B, DPPA5, ATXN7L3, COA5, HSD17B4, RBM15, NAV2, RNF126, H3C11, RER1, USH1G, KRTCAP2, COX4I1, RRAS2, CCDC125, ZBTB7A, NDUFV2, CLK2, USE1, ISYNA1, SERINC4, RAB7A,
PDSS2, TMEM240, GET4, TLCD1, MT2A, TBP, PALB2, ITGB5, TMEM183A, UBE3D, KMT5A, ANKRD22, EGFR, ARHGEF7, UBE2C, CHLSN, EML2-AS1, COXFA4, B3GNT5, ADSS1, GAB2, ABT1, DERL2, CLCC1, UXS1,
TAF6L, SUPT20H, NDUFB5, MINDY2, DPM3, HSPA13, ITGAV, ZNF593, PRP4K, UBE2G2, LSM10, ZZZ3, SMG8, COX10, COG6, HSP90AB1, BRD2, NDUFA5, COX6A1, ST3GAL1, ZGRF1, GLRX3, TRMT10C, YJEFN3, ARHGAP23,
MYL12A, LIN7C, SNRPB2, TM2D2, IBA57, CIT, MRPL30, FBXO21, ARPC2, NUP58, GTF2I, GPI, PACS1, ADSS2, LIMS1, MEX3A, TMEM97, TRNAU1AP, ODR4, CTDNEP1, ARHGAP1, MRPL48, CDK4, NSMCE4A, TMX1,
ZNF335, MRPL37, CEP295, PGBD2, VPS52, ALG9, MRPL23, SHOC2, SP3, HTT, CCP110, EIF4EBP1, BICC1, PEF1, SLC39A10, SYVN1, SNX17, VPS39, COQ7, DNAJC13, GTF3C3, TAF4, MAP1LC3B, LST1, ERCC4,
ACTR3, CHTOP, NDUFA10, STT3A, TRMT61A, CAMLG, PTAR1, REXO2, ACTR5, TMEM127, PLEKHN1, TMED10, VKORC1L1, CIMIP2A, BRMS1, UGCG, PGM3, LTB4R2, LTBP3, OPA1, IHO1, LEMD3, TM2D1, OR4A47, MRPL58,
ATMIN, TLE1, LAMTOR1, KRT17, INO80B, SLC3A2, NDUFB3, BAG6, PRODH, CRAMP1, UQCC1, MTMR3, FBXO28, GPR137C, VPS72, SSR3, MSL1, EIF3J, FOSL1, APC, HRAS, MED27, IRF2BP2, ELMO2, PYURF,
TAF5L, PDCL, BECN1, GNPNAT1, BRPF1, FADD, KLHL42, VWA8, SLC35B2, SAP130, CA5A, YME1L1, DHX30, NDUFA3, CHRNG, VDAC1, ICMT, PIGH, KHSRP, BCL10, KCNA10, HNF1B, NDUFS8, SMARCA5, VPS54,
ZFP36L2, UBIAD1, BLTP2, CTBP2, FECH, USP17L5, SLX1A, ANKRD11, NT5C, SOX9, CNEP1R1, NAV1, ATP5MG, NDUFAF7, OR5B3, SERF2, WASHC5, NDUFB2, STK11, PHACTR4, ATXN2L, PTTG1, OST4, PRKCSH, RHOA,
ZDHHC7, GPAT2, NDUFC2, LIG3, TMEM167A, FOXA2, UVRAG, JTB, SOS1, RHEB, IRX3, RFFL, CASC3, ALG6, ATP5F1A, TMED9, COIL, CARD10, PRKCI, WDTC1, TFAP4, DHX38, UFSP2, PIGV, TAF12,
CBLN1, UQCC2, XYLT2, TM9SF2, RPUSD3, CRK, COX19, SSR2, MRM2, SCYL1, C3orf38, EAF1, RMND5A, MRPL22, MGAT1, WASHC3, RPP25L, SHC1, SBK1, WWTR1, PIK3R2, HNRNPUL2, BRAT1, LPAR2, CAPN9,
ARHGAP11B, RASGRP1, MTF1, NDUFS7, PARD3, PPME1, FAM120A2P, KMT2D, AFDN, BORCS8, LIN52, MTHFD2L, TEAD3, MT1G, AMBRA1, COX11, INTS12, ARF6, OR4N2, H3-3B, DDN, CYP27B1, TMEM179, MRPL46, TFB1M,
STT3B, GLIS3, DDX28, TEFM, NDUFS1, GATC, TMEM165, TRIP13, GFPT1, ALG8, HSPA8, ID2, MAP2K7, NDUFV1, PROCA1, ATP5PB, COG5, WDR54, NME6, ZNRD2, NSUN4, MRPL44, SUDS3, TADA1, MTG1,
YAP1, UAP1, RBM4, FOXRED1, PMM2, FOXL2, EIF4EBP2, PGP, H2BC15, TEKT2, INS, ILK, DPM1, OR5H1, PGLS, UTP6, B4GALT3, AAAS, ITGB1, JUNB, TRIT1, REEP1, H2BC12, RHOG, EAPP,
MRPS28, SIVA1, MON2, DLG5, JUN, PKN2, ABI1, NDUFB7, ASF1B, MAEA, SEMA3F, JOSD1, MRPL47, TYMS, BTBD3, PXN, MYCBP, BRIP1, DIS3L, SNAI2, DHX29, RPUSD4, WHAMM, ARF1, TRIO,
PTCD1, ACACA, ELOF1, PDS5A, ABCB10, BET1, PIGM, CCNC, SGPP1, NEMF, SLC25A28, COG7, MIDN, RBM33, PARD6B, MCAT, CARS2, DDRGK1, DHFR2, EGLN2, KDM1A, ELOVL1, CCDC85B, RAPGEF1, MRPL1,
CDH5, MPDU1, F11R, RPL22L1, ZNF622, BCCIP, NDUFC1, OXSM, CYFIP1, GTF2H2, KIF2C, LENG1, ABCG1, MTRFR, SPSB1, TRIP6, IER3IP1, NPIPB5, PIGX, IPO5, SMARCC1, PFDN4, WAPL, RMI2, SLC2A1,
AMD1, MAPRE1, NAGLU, KCTD10, TEAD1, AHCYL1, NKX2-5, COA3, SYNCRIP, SDHAF1, FDX1, CD2BP2, BRD8, EFR3A, ZC3H13, UGP2, CHRND, TPBGL, CRB3, DPPA2, MIMS1, COA6, PCNP, FANCF, TSC22D2

Gene set: SNU-761
